Organism: Homo sapiens
Source: Gene Ontology annotations
Aspect: biological process
Evidence codes: IDA direct assay

Genes annotated directly (1):
- NPC1L1 (NPC1 like intracellular cholesterol transporter 1): involved in, IDA PMID:19325169

Further genes annotated to more specific terms (8):
- ERLIN2 (ER lipid raft associated 2)
- SREBF1 (sterol regulatory element binding transcription factor 1)
- SREBF2 (sterol regulatory element binding transcription factor 2)
- SCAP (SREBF chaperone)
- INSIG2 (insulin induced gene 2)
- ARHGEF10L (Rho guanine nucleotide exchange factor 10 like)
- ERLIN1 (ER lipid raft associated 1)
- INSIG1 (insulin induced gene 1)

GO term: cellular response to sterol depletion
Any process that results in a change in state or activity of a cell (in terms of movement, secretion, enzyme production, gene expression, etc.) as a result of a stimulus indicating deprivation of sterols. Sterols are a group of steroids characterized by the presence of one or more hydroxyl groups and a hydrocarbon side-chain in the molecule.
Identifier: GO:0071501
Synonyms: cellular sterol depletion response
Parent terms: is a response to sterol depletion; is a cellular response to stress
Child terms with annotated genes: SREBP signaling pathway (8)
